# regulation of protein serine/threonine kinase activity (GO:0071900)

Organism: Caenorhabditis elegans
Source: WormEnrichr library Coexpression Predicted GO Biological Process 2018
Set type: genes predicted for the term from their co-expression with genes already linked to it

Genes (42):
act-2, ani-1, ari-1.4, cdt-2, ced-9, chk-1, cpb-3, cyk-4, dscc-1, efl-1, F52B5.2, fem-3, gld-3, glp-1, gon-4, hcp-1, hcp-4, hsr-9, icp-1, isw-1, lex-1, lin-54, mcm-10, mcm-7, meg-2,
mes-4, mex-5, mre-11, nasp-2, npp-10, orc-1, pig-1, plk-1, pold-1, puf-6, rad-51, rcor-1, scc-1, snpc-1.2, tim-1, wee-1.3, zen-4
